Organism: Canis lupus familiaris
Source: Gene Ontology annotations
Aspect: biological process
Evidence codes: IEA electronic annotation

Genes annotated directly (1):
- MVP (major vault protein): involved in, IEA

Further genes annotated to more specific terms (15):
ANGPTL6, APOH, F13A1, FGG, FN1, FGL2, FGA, F13B, FBLN1, FGL1, GP9, FGB, F8, F12, THBS1

GO term: protein activation cascade
A sequential series of modifications to a set of proteins where the product of one reaction catalyzes the following reaction, ultimately leading to the generation of a mature protein. Modifications typically include proteolysis or covalent modification, and may also include binding events.
Identifier: GO:0072376
Synonyms: protein activation pathway; protein activitory cascade
Parent terms: is a protein maturation
Child terms with annotated genes: kinin cascade (1); blood coagulation, intrinsic pathway (3); blood coagulation, common pathway (6); blood coagulation, fibrin clot formation (14)
